Organism: Mus musculus
Source: Enrichr library MGI Mammalian Phenotype Level 4 2024
Set type: genes associated with a phenotype
Resource: http://www.informatics.jax.org/

Genes (10):
- Vegfa (vascular endothelial growth factor A)
- Mmp2 (matrix metallopeptidase 2)
- Lmnb1 (lamin B1)
- Ift88 (intraflagellar transport 88)
- Fgfr3 (fibroblast growth factor receptor 3)
- Lmna (lamin A)
- Tmem53 (transmembrane protein 53)
- Itgb1bp1 (integrin beta 1 binding protein 1)
- Kat6b (K(lysine) acetyltransferase 6B)
- Fgfr2 (fibroblast growth factor receptor 2)

Gene list: Abnormal Coronal Suture Morphology MP:0003840
